# 10-formyltetrahydrofolate catabolic process

Organism: Bos taurus
Source: Gene Ontology annotations
Aspect: biological process
Evidence codes: IBA biological aspect of ancestor; IEA electronic annotation

The chemical reactions and pathways resulting in the breakdown of 10-formyltetrahydrofolate, the formylated derivative of tetrahydrofolate.

Genes annotated directly (2):
- ALDH1L1 (aldehyde dehydrogenase 1 family member L1): involved in, IEA; IBA
- ALDH1L2 (aldehyde dehydrogenase 1 family member L2): involved in, IEA

Identifier: GO:0009258
Synonyms: 10-formyl-THF catabolic process; 10-formyl-THF catabolism; 10-formyltetrahydrofolate breakdown; 10-formyltetrahydrofolate catabolism; 10-formyltetrahydrofolate degradation
Parent terms: is a 10-formyltetrahydrofolate metabolic process; is a folic acid-containing compound catabolic process; is a dicarboxylic acid catabolic process
